GO term: succinate-CoA ligase (GDP-forming) activity
Species: Candida albicans SC5314
Database: Gene Ontology annotations
Description: Catalysis of the reaction: GTP + succinate + CoA = GDP + succinyl-CoA + phosphate.
Identifier: GO:0004776
Parent terms: is a succinate-CoA ligase activity
Aspect: molecular function
Evidence codes: IBA biological aspect of ancestor

Genes annotated directly (1):
- LSC1 (succinate--CoA ligase (GDP-forming) subunit alpha): enables, IBA
